Organism: Homo sapiens
Source: Harmonizome dataset GeneRIF Biological Term Annotations
Set type: biological term
Association: gene-biological term associations from literature-supported statements describing functions of genes
Measurement: association by literature curation

Genes (282):
ABCB1, ABL1, ACAT1, ACKR3, ADA, ADRB2, AGO2, AICDA, AKT1, ALKBH1, ALS2, APEX1, ARID3A, ATM, ATRX, AURKA, AVPR2, AZF1, BANP, BAP1, BCCIP, BCKDHA, BCL2, BCL6, BLM,
BRCA1, BRCA2, BRIP1, C1D, CBX1, CBX3, CBX5, CCAR2, CD40, CDH4, CEACAM1, CEBPE, CHEK1, CHEK2, COX4I2, CREBBP, CRH, CYP19A1, CYP21A1P, CYP21A2, DCLRE1B, DCLRE1C, DMC1, DMD, DMPK,
DNTT, DRD4, DUX4L1, EDA, EFHD2, ENAH, EP300, EP400, ERBB2, ERCC1, ERCC2, ERCC4, ESR2, ETV6, EVC, EVC2, EVL, EXO1, EXT1, EXT2, EZH2, F11, F8, FANCA, FANCC,
FANCD2, FANCG, FANCM, FBH1, FCGR3A, FCGR3B, FEN1, FGFR2, FIGNL1, FOS, FOXM1, GABRB2, GBA1, GEN1, GLDC, GNAS, GPS2, GRB7, GSDMA, GSDMB, GTF2I, H2AX, HAT1, HBA1, HBA2,
HBB, HDAC10, HDAC9, HFE, HFM1, HLA-B, HLA-DRB1, HOXD13, HRES1, HSP90AA1, IDS, IGF1R, IGH, IGHA1, IGHM, IGK, IKBKG, IKZF1, IL15, IL21, IL4, IRS1, JAK2, KCNK10, KLHDC3,
KMT2A, KRT10, KRT23, LAMP2, LDLR, LIG4, LINC01587, LMO2, MAPK14, MCPH1, MDC1, MEIOB, MIEN1, MLH1, MLH3, MORF4L1, MRE11, MSH2, MSH4, MSH5, MSH6, MUS81, MYC, NABP2, NBN,
NCAPG2, NF1, NHEJ1, NIPBL, NSD2, NUCLEOLIN, NUP98, ODR4, PALB2, PARG, PARP1, PARPBP, PAX5, PAXIP1, PCAT1, PCNA, PGAP3, PLK1, PLP1, PMS2, PNKP, PNMT, POLH, POLK, POLL,
POLM, PON1, POT1, PPP1R1B, PRDM9, PRKDC, PSMB2, PTPRC, RAD50, RAD51, RAD51B, RAD51C, RAD51D, RAD52, RAD54L, RAG1, RAG2, RAPSN, RB1, RBBP8, RECQL, RECQL4, RECQL5, RET, RHOXF2,
RMI1, RNF168, RNF20, RNF212, RNF4, RPA1, RPA2, RSF1, RTN4, RUNX1, RUVBL1, RUVBL2, SAT1, SFPQ, SFR1, SFTPB, SIRT6, SKP2, SLC6A1, SLC7A7, SLX4, SLX4IP, SMARCA5, SMARCAD1, SMC5,
SMC6, SP100, SPG11, SPIDR, SSRP1, STARD3, STIL, STK32B, STS, SUMO1, SUPT6H, SUPV3L1, SUZ12, SWAP70, SWI5, SWSAP1, SYCP3, TAL1, TCAP, TERF2, TERT, TLR4, TLX1, TNF, TNFRSF13B,
TNFSF13, TNFSF13B, TNXA, TNXB, TOP1, TOP2A, TOP3A, TOPBP1, TP53, TP53BP1, TRA, TRB, TRD, TSN, UBE2N, UFD1, USH1C, USH2A, VASP, VPREB1, WAPL, WDR11, WRN, XPO1, XRCC2,
XRCC3, XRCC4, XRCC5, XRCC6, YY1, ZNF365, ZNF827

Gene list: recombination
Production of new arrangements of DNA by various mechanisms such as assortment and segregation, CROSSING OVER; GENE CONVERSION; GENETIC TRANSFORMATION; GENETIC CONJUGATION; GENETIC TRANSDUCTION; or mixed infection of viruses. (Experimental Factor Ontology, EFO_0004293)
